Organism: Gallus gallus
Source: Gene Ontology annotations
Aspect: biological process
Evidence codes: IBA biological aspect of ancestor; IEA electronic annotation; IMP mutant phenotype

Genes annotated directly (3):
- BMPR1B (bone morphogenetic protein receptor type 1B): involved in, IMP PMID:8951071
- CANT1 (calcium activated nucleotidase 1): involved in, IBA; IEA
- CHST8 (carbohydrate sulfotransferase 8): involved in, IBA; IEA

Genes annotated directly: involved in, IBA (7):
- B4GALT7 (beta-1,4-galactosyltransferase 7)
- CHST10 (carbohydrate sulfotransferase 10)
- CHST12 (carbohydrate sulfotransferase 12)
- CHST13 (carbohydrate sulfotransferase 13)
- CHST9 (carbohydrate sulfotransferase 9)
- FAM20B (FAM20B, glycosaminoglycan xylosylkinase)
- LOC101747844 (carbohydrate sulfotransferase 9-like)

Genes annotated directly: involved in, IEA (5):
- B3GALT6 (beta-1,3-galactosyltransferase 6)
- CSGALNACT2 (chondroitin sulfate N-acetylgalactosaminyltransferase 2)
- IGF1 (insulin like growth factor 1)
- XYLT1 (xylosyltransferase 1)
- XYLT2 (xylosyltransferase 2)

Further genes annotated to more specific terms (38):
A0A1D5P9Q8, A0A8V0XQM5, A0A8V0Z1U8, B3GAT1, B3GAT1L, B3GAT3, B3GNT7, B4GALT4, CHPF, CHPF2, CHST1, CHST3, CHST6, CHST7, CHSY1, CHSY3, CSGALNACT1, DSE, EXT1, EXT2, EXTL1, EXTL3, GLCE, HS2ST1, HS3ST1,
HS3ST1L, HS3ST3A1, HS3ST4, HS3ST5, HS3ST6, HS6ST1, HS6ST2, NDST1, NDST2, NDST3, NDST4, SLC35B2, UGDH

GO term: proteoglycan biosynthetic process
The chemical reactions and pathways resulting in the formation of proteoglycans, any glycoprotein in which the carbohydrate units are glycosaminoglycans.
Identifier: GO:0030166
Synonyms: proteoglycan anabolism; proteoglycan biosynthesis; proteoglycan formation; proteoglycan synthesis
Parent terms: is a proteoglycan metabolic process; is a glycoprotein biosynthetic process
Child terms with annotated genes: heparan sulfate proteoglycan biosynthetic process (24); keratan sulfate proteoglycan biosynthetic process (4); chondroitin sulfate proteoglycan biosynthetic process (19); dermatan sulfate proteoglycan biosynthetic process (4)
